autosomal recessive limb-girdle muscular dystrophy type 26
Xenopus laevis, Alliance of Genome Resources disease annotations

An autosomal recessive limb-girdle muscular dystrophy characterized by adult-onset weakness that primarily affects the proximal muscles of the lower limbs that has material basis in homozygous mutation in the POPDC3 gene on chromosome 6q21.

Identifier: DOID:0061131
Synonyms: autosomal recessive limb-girdle muscular dystrophy-26; LGMDR26
Parent terms: is a autosomal recessive limb-girdle muscular dystrophy
Evidence codes: IEA electronic annotation

Associated genes (2):
- popdc3.L (popeye domain containing 3 L homeolog): implicated via orthology, IEA based on POPDC3 (Hsa)
- popdc3.S (popeye domain containing 3 S homeolog): implicated via orthology, IEA based on POPDC3 (Hsa)
